Active Hexose Correlated Compound
Homo sapiens, Harmonizome dataset CTD Gene-Chemical Interactions

Link: http://ctdbase.org/detail.go?type=chem&acc=C499366
Set type: chemical
Association: gene-chemical associations by manual literature curation
Measurement: association by literature curation

Genes (23):
NOS2 IL1B TLR4 IL6 IL1R1 IL17A IFNG IL10 STAT4 SOX2 CYP2D6 IL2 IL4 TNF CCL2 MPO CASP3 CXCL8 MYD88 NFKBIA ODC1 CXCL1 AKT1
